Organism: Homo sapiens
Source: DGIdb

Targets (13):
- NTRK3 (neurotrophic receptor tyrosine kinase 3): inhibitor; GuideToPharmacology
- DDR1 (discoidin domain receptor tyrosine kinase 1): inhibitor; GuideToPharmacology
- EPHA7 (EPH receptor A7): inhibitor; GuideToPharmacology
- ABL1 (ABL proto-oncogene 1, non-receptor tyrosine kinase): inhibitor; GuideToPharmacology
- NTRK1 (neurotrophic receptor tyrosine kinase 1): inhibitor; GuideToPharmacology
- EPHB2 (EPH receptor B2): inhibitor; GuideToPharmacology
- TEK (TEK receptor tyrosine kinase): inhibitor; GuideToPharmacology
- NTRK2 (neurotrophic receptor tyrosine kinase 2): inhibitor; GuideToPharmacology
- EPHA2 (EPH receptor A2): inhibitor; GuideToPharmacology
- DDR2 (discoidin domain receptor tyrosine kinase 2): inhibitor; GuideToPharmacology
- LCK (LCK proto-oncogene, Src family tyrosine kinase): inhibitor; GuideToPharmacology
- STK10 (serine/threonine kinase 10): inhibitor; GuideToPharmacology
- EPHA8 (EPH receptor A8): inhibitor; GuideToPharmacology

Compound: DDR1/2 INHIBITOR 5N
